GO term: medium-chain fatty acid biosynthetic process
Species: Canis lupus familiaris
Database: Gene Ontology annotations
Description: The chemical reactions and pathways resulting in the formation of a medium-chain fatty acid. A medium-chain fatty acid has an aliphatic tail containing 6 to 12 carbons.
Identifier: GO:0051792
Synonyms: medium chain fatty acid biosynthesis; medium chain fatty acid biosynthetic process; medium-chain fatty acid anabolism; medium-chain fatty acid biosynthesis; medium-chain fatty acid formation; medium-chain fatty acid synthesis
Parent terms: is a fatty acid biosynthetic process; is a medium-chain fatty acid metabolic process
Aspect: biological process
Evidence codes: IBA biological aspect of ancestor; IEA electronic annotation

Genes annotated directly (5):
- ABHD3 (abhydrolase domain containing 3, phospholipase): involved in, IBA; IEA
- OXSM (3-oxoacyl-ACP synthase, mitochondrial): involved in, IEA
- ABHD1 (abhydrolase domain containing 1): involved in, IBA; IEA
- ABHD2 (abhydrolase domain containing 2, acylglycerol lipase): involved in, IBA; IEA
- ACOT7 (acyl-CoA thioesterase 7): involved in, IEA
